Mental deterioration
Homo sapiens, Enrichr library DisGeNET

Set type: genes associated with a disease
Resource: https://www.disgenet.org

Genes (52):
- DNM1 (dynamin 1)
- CLN8 (CLN8 transmembrane ER and ERGIC protein)
- MT-TK (mitochondrially encoded tRNA lysine)
- GABRB3 (gamma-aminobutyric acid type A receptor subunit beta3)
- CHD2 (chromodomain helicase DNA binding protein 2)
- ATP1A2 (ATPase Na+/K+ transporting subunit alpha 2)
- SNORD118 (small nucleolar RNA, C/D box 118)
- XPA (XPA, DNA damage recognition and repair factor)
- SPG11 (SPG11 vesicle trafficking associated, spatacsin)
- MAPT (microtubule associated protein tau)
- TIMM8A (translocase of inner mitochondrial membrane 8A)
- TBP (TATA-box binding protein)
- NBN (nibrin)
- PDE10A (phosphodiesterase 10A)
- C19orf12 (chromosome 19 open reading frame 12)
- ADA2 (adenosine deaminase 2)
- ATP1A3 (ATPase Na+/K+ transporting subunit alpha 3)
- SLC20A2 (solute carrier family 20 member 2)
- ACTB (actin beta)
- PSEN1 (presenilin 1)
- TBC1D24 (TBC1 domain family member 24)
- ERCC2 (ERCC excision repair 2, TFIIH core complex helicase subunit)
- CTSD (cathepsin D)
- TREX1 (three prime repair exonuclease 1)
- DCAF17 (DDB1 and CUL4 associated factor 17)
- PRKAR1A (protein kinase cAMP-dependent type I regulatory subunit alpha)
- FA2H (fatty acid 2-hydroxylase)
- APOE (apolipoprotein E)
- HTRA1 (HtrA serine peptidase 1)
- GNAS (GNAS complex locus)
- PRKCG (protein kinase C gamma)
- COASY (Coenzyme A synthase)
- PSAP (prosaposin)
- SCN1A (sodium voltage-gated channel alpha subunit 1)
- CTC1 (CST telomere replication complex component 1)
- NRAS (NRAS proto-oncogene, GTPase)
- MFSD8 (major facilitator superfamily domain containing 8)
- APP (amyloid beta precursor protein)
- PLA2G6 (phospholipase A2 group VI)
- MAPK10 (mitogen-activated protein kinase 10)
- BSCL2 (BSCL2 lipid droplet biogenesis associated, seipin)
- SLC6A1 (solute carrier family 6 member 1)
- ERCC6 (ERCC excision repair 6, chromatin remodeling factor)
- AP5Z1 (adaptor related protein complex 5 subunit zeta 1)
- SNCA (synuclein alpha)
- SQSTM1 (sequestosome 1)
- CSTB (cystatin B)
- ARSA (arylsulfatase A)
- PDE11A (phosphodiesterase 11A)
- PDGFB (platelet derived growth factor subunit B)
- CPLX1 (complexin 1)
- PDGFRB (platelet derived growth factor receptor beta)
